# hydrogen peroxide transmembrane transport (GO:0080170)

Organism: Homo sapiens
Source: miEAA, GO Annotations indirect mature

microRNAs (1):
- hsa-miR-375-3p
